Compound: PD086108
Species: Homo sapiens
Database: Probes & Drugs

Targets (56):
- BLK (BLK proto-oncogene, Src family tyrosine kinase): biochemical pActivity 5.49
- PRKCH (protein kinase C eta): biochemical pActivity 7.01
- AKT2 (AKT serine/threonine kinase 2): biochemical pActivity 5.44
- JAK3 (Janus kinase 3): biochemical pActivity 5.64
- PLK4 (polo like kinase 4): biochemical pActivity 6.61
- GSK3A (glycogen synthase kinase 3 alpha): biochemical pActivity 6.78
- CDK1 (cyclin dependent kinase 1): biochemical pActivity 6.5
- FLT4 (fms related receptor tyrosine kinase 4): biochemical pActivity 5.32
- DYRK1A (dual specificity tyrosine phosphorylation regulated kinase 1A): biochemical pActivity 6.43
- SGK2 (serum/glucocorticoid regulated kinase 2): biochemical pActivity 6.2
- CDK5R1 (cyclin dependent kinase 5 regulatory subunit 1): biochemical pActivity 6.64
- LCK (LCK proto-oncogene, Src family tyrosine kinase): biochemical pActivity 5.62
- MAPKAPK3 (MAPK activated protein kinase 3): biochemical pActivity 5.46
- CHUK (component of inhibitor of nuclear factor kappa B kinase complex): biochemical pActivity 7.14
- CSF1R (colony stimulating factor 1 receptor): biochemical pActivity 5.32
- ROCK1 (Rho associated coiled-coil containing protein kinase 1): biochemical pActivity 6.4
- PRKAA1 (protein kinase AMP-activated catalytic subunit alpha 1): biochemical pActivity 6.4
- SGK1 (serum/glucocorticoid regulated kinase 1): biochemical pActivity 6.16
- MAPK12 (mitogen-activated protein kinase 12): biochemical pActivity 5.35
- AURKA (aurora kinase A): biochemical pActivity 5.73
- FLT1 (fms related receptor tyrosine kinase 1): biochemical pActivity 5.72
- PAK1 (p21 (RAC1) activated kinase 1): biochemical pActivity 6.3
- DAPK3 (death associated protein kinase 3): biochemical pActivity 5.78
- PRKCD (protein kinase C delta): biochemical pActivity 6.08
- CHEK1 (checkpoint kinase 1): biochemical pActivity 5.57
- SRC (SRC proto-oncogene, non-receptor tyrosine kinase): biochemical pActivity 5.21
- TYK2 (tyrosine kinase 2): biochemical pActivity 5.35
- AURKB (aurora kinase B): biochemical pActivity 5.74
- PRKD2 (protein kinase D2): biochemical pActivity 6.06
- MAPK9 (mitogen-activated protein kinase 9): biochemical pActivity 5.6
- PIM1 (Pim-1 proto-oncogene, serine/threonine kinase): biochemical pActivity 5.88
- CDK5 (cyclin dependent kinase 5): biochemical pActivity 6.7
- MAPK13 (mitogen-activated protein kinase 13): biochemical pActivity 5.32
- PRKCG (protein kinase C gamma): biochemical pActivity 5.98
- PAK4 (p21 (RAC1) activated kinase 4): biochemical pActivity 5.77
- PRKCZ (protein kinase C zeta): biochemical pActivity 7.1
- MAPKAPK2 (MAPK activated protein kinase 2): biochemical pActivity 7.16
- PRKACA (protein kinase cAMP-activated catalytic subunit alpha): biochemical pActivity 7.3
- IKBKB (inhibitor of nuclear factor kappa B kinase subunit beta): biochemical pActivity 6.6
- MARK2 (microtubule affinity regulating kinase 2): biochemical pActivity 7.1
- AKT3 (AKT serine/threonine kinase 3): biochemical pActivity 5.98
- EGFR (epidermal growth factor receptor): biochemical pActivity 6.42
- MAPK8 (mitogen-activated protein kinase 8): biochemical pActivity 6.54
- STK3 (serine/threonine kinase 3): biochemical pActivity 6.27
- CDC42BPA (CDC42 binding protein kinase alpha): biochemical pActivity 5.5
- CHEK2 (checkpoint kinase 2): biochemical pActivity 7.38
- AKT1 (AKT serine/threonine kinase 1): biochemical pActivity 6.05
- FLT3 (fms related receptor tyrosine kinase 3): biochemical pActivity 5.52
- LIMK1 (LIM domain kinase 1): biochemical pActivity 5.32
- CSNK1D (casein kinase 1 delta): biochemical pActivity 6.34
- GSK3B (glycogen synthase kinase 3 beta): biochemical pActivity 5.94
- ROCK2 (Rho associated coiled-coil containing protein kinase 2): biochemical pActivity 6.43
- PDPK1 (3-phosphoinositide dependent protein kinase 1): biochemical pActivity 7.49
- MARK3 (microtubule affinity regulating kinase 3): biochemical pActivity 6.79
- RPS6KA3 (ribosomal protein S6 kinase A3): biochemical pActivity 5.45
- CDK2 (cyclin dependent kinase 2): biochemical pActivity 6.88
